GO term: serine-type exopeptidase activity
Species: Xenopus tropicalis
Database: Gene Ontology annotations
Description: Catalysis of the hydrolysis of a peptide bond not more than three residues from the N- or C-terminus of a polypeptide chain by a catalytic mechanism that involves a catalytic triad consisting of a serine nucleophile that is activated by a proton relay involving an acidic residue (e.g. aspartate or glutamate) and a basic residue (usually histidine).
Identifier: GO:0070008
Parent terms: is a serine-type peptidase activity; is a exopeptidase activity
Child terms with annotated genes: serine-type carboxypeptidase activity (4); tripeptidyl-peptidase activity (2)
Aspect: molecular function
Evidence codes: IEA electronic annotation

Genes annotated directly: enables, IEA (4):
hpn, prcp, prss16, XB5767034

Further genes annotated to more specific terms (5):
ctsa, tpp2, scpep1, cpvl, tpp1
